GO term: nucleolar peripheral inclusion body
Species: Candidozyma auris
Database: Gene Ontology annotations
Description: Inclusion bodies located at the nucleolar periphery where several nuclear factors are reversibly aggregated and sequestered during acute heat stress or starvation.
Identifier: GO:0140602
Synonyms: nucleolar rings; NuRs
Parent terms: is a nuclear inclusion body
Aspect: cellular component
Evidence codes: IEA electronic annotation

Genes annotated directly: located in, IEA (15):
- B9J08_003876
- B9J08_001846
- B9J08_000483
- B9J08_005016
- B9J08_003368
- B9J08_002253
- B9J08_001868
- B9J08_002497
- B9J08_001141
- B9J08_003856
- B9J08_003424
- HSP104 (chaperone ATPase HSP104)
- B9J08_005508
- B9J08_001348
- B9J08_002072
